mesenchyme derived from splanchnopleure
Mus musculus, Alliance of Genome Resources curated wild-type expression

Identifier: EMAPA:16411
Parent terms: part of mesenchyme derived from lateral plate
Child terms with annotated genes: secondary heart field (74); aorta-gonad-mesonephros (1363)
Aspect: anatomical structure
Further genes annotated only to more specific terms: 1370

Genes expressed here (62):
- Sumo1 (small ubiquitin-like modifier 1): (TS15, immunohistochemistry) PMID:21931855
- Tcf3 (transcription factor 3): (TS15, immunohistochemistry) PMID:17108004
- Nf2 (neurofibromin 2): (TS15, RNA in situ) PMID:16894610
- Mpl (Mpl proto-oncogene, thrombopoietin receptor): (TS15, RT-PCR) PMID:17634189
- Cited4 (Cbp/p300-interacting transactivator, with Glu/Asp-rich carboxy-terminal domain, 4): (TS15, RNA in situ) PMID:12504852
- Cdk9 (cyclin dependent kinase 9): (TS15, immunohistochemistry) PMID:17108004
- Ccdc117 (coiled-coil domain containing 117): (TS14, RNA in situ) PMID:30742009
- Ldb1 (LIM domain binding 1): (TS15, immunohistochemistry) PMID:17108004
- Aff1 (AF4/FMR2 family, member 1): (TS15, RNA in situ) PMID:9365243
- Wdr1 (WD repeat domain 1): (TS15, RNA in situ) PMID:29654745; (TS14, RNA in situ) PMID:29654745
- Nnat (neuronatin): (TS16, RNA in situ) PMID:7556909
- Chst15 (carbohydrate sulfotransferase 15): (TS14, RNA in situ) PMID:17051481
- Msc (musculin): (TS15, RNA in situ) PMID:9767165
- Barx1 (BarH-like homeobox 1): (TS19, RNA in situ) PMID:26057579
- Itga2b (integrin alpha 2b): (TS15, immunohistochemistry) PMID:25995324
- Rarb (retinoic acid receptor, beta): (TS14, RNA in situ) PMID:1849812
- Mixl1 (Mix paired-like homeobox): (TS14, immunohistochemistry) PMID:24632399
- Kit (Kit proto-oncogene receptor tyrosine kinase): (TS15, RNA in situ) PMID:1713863; (TS15, RNA in situ) PMID:1699718; 2 more
- Tgfbr1 (transforming growth factor, beta receptor I): (TS15, immunohistochemistry) PMID:9879710
- Aldh1a2 (aldehyde dehydrogenase family 1, subfamily A2): (TS15, RNA in situ) PMID:21138976; (TS15, RNA in situ) PMID:15739227; 1 more
- Pdgfra (platelet derived growth factor receptor, alpha polypeptide): (TS16, RNA in situ) PMID:1322269
- Runx1 (runt related transcription factor 1): (TS15, immunohistochemistry) PMID:17108004
- Hlx (H2.0-like homeobox): (TS15, RNA in situ) PMID:8901056
- Pitx1 (paired-like homeodomain transcription factor 1): (TS15, RNA in situ) PMID:9226452
- Cbfa2t3 (CBFA2/RUNX1 translocation partner 3): (TS15, immunohistochemistry) PMID:17108004
- Sox11 (SRY (sex determining region Y)-box 11): (TS15, RNA in situ) PMID:20596238
- Adam12 (ADAM metallopeptidase domain 12): (TS15, RNA in situ) PMID:9622634
- Msx1 (msh homeobox 1): (TS15, knock-in reporter) PMID:9256350
- Cd34 (CD34 antigen): (TS16, RT-PCR) PMID:9058795; (TS15, RT-PCR) PMID:9058795
- Ndrg2 (N-myc downstream regulated gene 2): (TS17, RNA in situ) PMID:22819676; (TS17, immunohistochemistry) PMID:22819676
- Jarid2 (jumonji and AT-rich interaction domain containing 2): (TS15, RNA in situ) PMID:20549724
- Nkx3-2 (NK3 homeobox 2): (TS19, RNA in situ) PMID:12490554; (TS15, RNA in situ) PMID:11523821
- Tgfb2 (transforming growth factor, beta 2): (TS16, RNA in situ) PMID:7485998
- Wt1 (WT1 transcription factor): (TS15, immunohistochemistry) PMID:34256037; (TS15, RNA in situ) PMID:34256037
- Bmp4 (bone morphogenetic protein 4): (TS14, RNA in situ) PMID:1893873; (TS15, RNA in situ) PMID:7579524; 1 more
- Sox4 (SRY (sex determining region Y)-box 4): (TS15, RNA in situ) PMID:20596238
- Six2 (sine oculis-related homeobox 2): (TS15, RNA in situ) PMID:19660448; (TS15, RNA in situ) PMID:7720577
- Foxf2 (forkhead box F2): (TS15, RNA in situ) PMID:14745957
- Tle4 (transducin-like enhancer of split 4): (TS14, RNA in situ) PMID:8892234
- Armh4 (armadillo-like helical domain containing 4): (TS18, RNA in situ) PMID:31655130; (TS17, RNA in situ) PMID:31655130
- Hoxc8 (homeobox C8): (TS15, immunohistochemistry) PMID:9723177
- Gp5 (glycoprotein 5 platelet): (TS15, immunohistochemistry) PMID:25995324
- Tgfbr2 (transforming growth factor, beta receptor II): (TS15, immunohistochemistry) PMID:9879710
- Isl1 (ISL1 transcription factor, LIM/homeodomain): (TS15, RNA in situ) PMID:15459098; (TS17, immunohistochemistry) PMID:23351706; 2 more
- Prdm1 (PR domain containing 1, with ZNF domain): (TS15, immunohistochemistry) PMID:12204275
- Gata1 (GATA binding protein 1): (TS15, immunohistochemistry) PMID:17108004
- Foxf1 (forkhead box F1): (TS15, RNA in situ) PMID:9486531; (TS14, RNA in situ) PMID:11124112; 1 more
- Tjp1 (tight junction protein 1): (TS15, immunohistochemistry) PMID:25410658
- Tgfb1 (transforming growth factor, beta 1): (TS15, RNA in situ) PMID:12815630
- Pitx2 (paired-like homeodomain transcription factor 2): (TS15, immunohistochemistry) PMID:12074552; (TS14, RNA in situ) PMID:10021341; 2 more
- Wnt5a (WNT family member 5A): (TS15, immunohistochemistry) PMID:25410658
- Nkx2-5 (NK2 homeobox 5): (TS15, immunohistochemistry) PMID:21931855
- Tcf21 (transcription factor 21): (TS15, RNA in situ) PMID:9733105
- Ets1 (Ets proto-oncogene 1, transcription factor): (TS14, RNA in situ) PMID:8179996
- Gtf2ird1 (general transcription factor II I repeat domain-containing 1): (TS15, immunohistochemistry) PMID:12971990
- Lmo2 (LIM domain only 2): (TS15, immunohistochemistry) PMID:17108004
- Rag1 (recombination activating 1): (TS15, RT-PCR) PMID:9058795; (TS16, RT-PCR) PMID:9058795
- Sox12 (SRY (sex determining region Y)-box 12): (TS15, RNA in situ) PMID:20596238
- Fgf5 (fibroblast growth factor 5): (TS15, RNA in situ) PMID:1794310
- Gli1 (GLI-Kruppel family member GLI1): (TS15, RNA in situ) PMID:24370450
- Hoxd9 (homeobox D9): (TS15, RNA in situ) PMID:2569970
- Gdnf (glial cell line derived neurotrophic factor): (TS14, RNA in situ) PMID:12399307; (TS15, RNA in situ) PMID:12399307
